primary biliary cholangitis
Xenopus laevis, Alliance of Genome Resources disease annotations

A liver cirrhosis characterized by chronic and slow progressive destruction of intrahepatic bile ducts.

Identifier: DOID:12236
Synonyms: biliary cirrhosis; biliary liver cirrhosis; cholestatic cirrhosis; chronic nonsuppurative destructive cholangitis; obstructive liver cirrhosis; PBC
Parent terms: is a autoimmune disease of gastrointestinal tract; is a intrahepatic cholestasis; is a liver cirrhosis; is a primary immunodeficiency disease
Evidence codes: IEA electronic annotation

Associated genes (62):
- abca1.L (ATP binding cassette subfamily A member 1 L homeolog): marker via orthology, IEA based on ABCA1 (Hsa)
- abca1.S (ATP binding cassette subfamily A member 1 S homeolog): marker via orthology, IEA based on ABCA1 (Hsa)
- ca1.L (carbonic anhydrase I L homeolog): implicated via orthology, IEA based on CA1 (Hsa)
- ca2.L (carbonic anhydrase 2 L homeolog): implicated via orthology, IEA based on CA2 (Hsa)
- ca2.S (carbonic anhydrase 2 S homeolog): implicated via orthology, IEA based on CA2 (Hsa)
- ccl5.L (chemokine (C-C motif) ligand 5 L homeolog): marker via orthology, IEA based on CCL5 (Hsa)
- ccl5.S (chemokine (C-C motif) ligand 5 S homeolog): marker via orthology, IEA based on CCL5 (Hsa)
- cdkn1a.L (cyclin-dependent kinase inhibitor 1A L homeolog): marker via orthology, IEA based on CDKN1A (Hsa)
- cdkn1a.S (cyclin-dependent kinase inhibitor 1A S homeolog): marker via orthology, IEA based on CDKN1A (Hsa)
- cpeb4.L (cytoplasmic polyadenylation element binding protein 4 L homeolog): marker via orthology, IEA based on CPEB4 (Hsa)
- cpeb4.S (cytoplasmic polyadenylation element binding protein 4 S homeolog): marker via orthology, IEA based on CPEB4 (Hsa)
- ctla4.L (cytotoxic T-lymphocyte associated protein 4 L homeolog): implicated via orthology, IEA based on CTLA4 (Hsa)
- ctla4.S (cytotoxic T-lymphocyte associated protein 4 S homeolog): implicated via orthology, IEA based on CTLA4 (Hsa)
- cxcl8a.L (C-X-C motif chemokine ligand 8a gene 1 L homeolog): marker via orthology, IEA based on CXCL8 (Hsa)
- cxcl8a.S (C-X-C motif chemokine ligand 8a gene 1 S homeolog): marker via orthology, IEA based on CXCL8 (Hsa)
- entpd2.L (ectonucleoside triphosphate diphosphohydrolase 2 L homeolog): marker via orthology, IEA based on ENTPD2 (Hsa)
- entpd2.S (ectonucleoside triphosphate diphosphohydrolase 2 S homeolog): marker via orthology, IEA based on ENTPD2 (Hsa)
- fas.S (Fas cell surface death receptor S homeolog): marker via orthology, IEA based on FAS (Hsa)
- foxp3.L (forkhead box P3 L homeolog): marker via orthology, IEA based on FOXP3 (Hsa)
- foxp3.S (forkhead box P3 S homeolog): marker via orthology, IEA based on FOXP3 (Hsa)
- hamp.L (hepcidin 1 L homeolog): marker via orthology, IEA based on HAMP (Hsa)
- hamp.S (hepcidin 1 S homeolog): marker via orthology, IEA based on HAMP (Hsa)
- ifng.L (interferon gamma L homeolog): marker via orthology, IEA based on IFNG (Hsa)
- ifng.S (interferon gamma S homeolog): marker via orthology, IEA based on IFNG (Hsa)
- il10.L (interleukin 10 L homeolog): marker via orthology, IEA based on IL10 (Hsa)
- il10.S (interleukin 10 S homeolog): marker via orthology, IEA based on IL10 (Hsa)
- il1b.L (interleukin 1 beta L homeolog): marker via orthology, IEA based on IL1B (Hsa)
- il1b.S (interleukin 1 beta S homeolog): marker via orthology, IEA based on IL1B (Hsa)
- il6.L (interleukin 6 L homeolog): marker via orthology, IEA based on IL6 (Hsa)
- il6.S (interleukin 6 S homeolog): marker via orthology, IEA based on IL6 (Hsa)
- krt18.3.L (keratin 18, gene 3 L homeolog): marker via orthology, IEA based on KRT18 (Hsa)
- krt18.3.S (keratin 18, gene 3 S homeolog): marker via orthology, IEA based on KRT18 (Hsa)
- krt18.L (keratin 18, type I, gene 1 L homeolog): marker via orthology, IEA based on KRT18 (Hsa)
- krt18.S (keratin 18, type I, gene 1 S homeolog): marker via orthology, IEA based on KRT18 (Hsa)
- lbr.L (lamin B receptor L homeolog): implicated via orthology, IEA based on LBR (Hsa)
- lbr.S (lamin B receptor S homeolog): implicated via orthology, IEA based on LBR (Hsa)
- lep.L (leptin L homeolog): marker via orthology, IEA based on LEP (Hsa)
- lep.S (leptin S homeolog): marker via orthology, IEA based on LEP (Hsa)
- lepr.L (leptin receptor L homeolog): marker via orthology, IEA based on LEPR (Hsa)
- lepr.S (leptin receptor S homeolog): marker via orthology, IEA based on LEPR (Hsa)
- muc2.L (mucin 2, oligomeric mucus/gel-forming L homeolog): marker via orthology, IEA based on MUC2 (Hsa)
- nr1h4.L (nuclear receptor subfamily 1 group H member 4 L homeolog): marker via orthology, IEA based on NR1H4 (Hsa)
- nr1h4.S (nuclear receptor subfamily 1 group H member 4 S homeolog): marker via orthology, IEA based on NR1H4 (Hsa)
- nr3c1.L (nuclear receptor subfamily 3 group C member 1 L homeolog): marker via orthology, IEA based on NR3C1 (Hsa)
- nr3c1.S (nuclear receptor subfamily 3 group C member 1 S homeolog): marker via orthology, IEA based on NR3C1 (Hsa)
- nup62.L (nucleoporin 62kDa L homeolog): implicated via orthology, IEA based on NUP62 (Hsa)
- rela.L (RELA proto-oncogene, NF-kB subunit L homeolog): marker via orthology, IEA based on RELA (Hsa)
- rela.S (RELA proto-oncogene, NF-kB subunit S homeolog): marker via orthology, IEA based on RELA (Hsa)
- sell.L (selectin L L homeolog): marker via orthology, IEA based on SELL (Hsa)
- sell.S (selectin L S homeolog): marker via orthology, IEA based on SELL (Hsa)
- sod2.L (superoxide dismutase 2 L homeolog): marker via orthology, IEA based on SOD2 (Hsa)
- sod2.S (superoxide dismutase 2 S homeolog): marker via orthology, IEA based on SOD2 (Hsa)
- stat4.L (signal transducer and activator of transcription 4 L homeolog): implicated via orthology, IEA based on STAT4 (Hsa)
- tlr9.L (toll like receptor 9 L homeolog): marker via orthology, IEA based on TLR9 (Hsa)
- tnf.L (tumor necrosis factor L homeolog): marker via orthology, IEA based on TNF (Hsa)
- tnf.S (tumor necrosis factor S homeolog): marker via orthology, IEA based on TNF (Hsa)
- utp4.L (UTP4 small subunit processome component L homeolog): implicated via orthology, IEA based on UTP4 (Hsa)
- utp4.S (UTP4 small subunit processome component S homeolog): implicated via orthology, IEA based on UTP4 (Hsa)
- vdr.L (vitamin D receptor L homeolog): implicated via orthology, IEA based on VDR (Hsa)
- vdr.S (vitamin D receptor S homeolog): implicated via orthology, IEA based on VDR (Hsa)
- vegfa.L (vascular endothelial growth factor A L homeolog): marker via orthology, IEA based on VEGFA (Hsa)
- vegfa.S (vascular endothelial growth factor A S homeolog): marker via orthology, IEA based on VEGFA (Hsa)
